# GOBP_CELL_CYCLE_G2_M_PHASE_TRANSITION

Organism: Homo sapiens
Source: MSigDB 2026.2.Hs, GO biological process

cell cycle G2/M phase transition

Members (144):
- ABCB1 (ATP binding cassette subfamily B member 1)
- ABRAXAS1 (abraxas 1, BRCA1 A complex subunit)
- AKAP8 (A-kinase anchoring protein 8)
- AKAP8L (A-kinase anchoring protein 8 like)
- ARPP19 (cAMP regulated phosphoprotein 19)
- ATAD5 (ATPase family AAA domain containing 5)
- ATF5 (activating transcription factor 5)
- ATM (ATM serine/threonine kinase)
- ATR (ATR checkpoint kinase)
- AURKA (aurora kinase A)
- AURKB (aurora kinase B)
- AVEN (apoptosis and caspase activation inhibitor)
- BABAM1 (BRISC and BRCA1 A complex member 1)
- BABAM2 (BRISC and BRCA1 A complex member 2)
- BARD1 (BRCA1 associated RING domain 1)
- BIRC5 (baculoviral IAP repeat containing 5)
- BLM (BLM RecQ like helicase)
- BRCA1 (BRCA1 DNA repair associated)
- BRCC3 (BRCA1/BRCA2-containing complex subunit 3)
- BRD4 (bromodomain containing 4)
- BRSK1 (BR serine/threonine kinase 1)
- BRSK2 (BR serine/threonine kinase 2)
- CCDC57 (coiled-coil domain containing 57)
- CCNA2 (cyclin A2)
- CCNB1 (cyclin B1)
- CCND1 (cyclin D1)
- CCNQ (cyclin Q)
- CCNY (cyclin Y)
- CDC14B (cell division cycle 14B)
- CDC25A (cell division cycle 25A)
- CDC25B (cell division cycle 25B)
- CDC25C (cell division cycle 25C)
- CDC7 (cell division cycle 7)
- CDK1 (cyclin dependent kinase 1)
- CDK10 (cyclin dependent kinase 10)
- CDK14 (cyclin dependent kinase 14)
- CDK2 (cyclin dependent kinase 2)
- CDK3 (cyclin dependent kinase 3)
- CDK4 (cyclin dependent kinase 4)
- CDK5RAP3 (CDK5 regulatory subunit associated protein 3)
- CDK6 (cyclin dependent kinase 6)
- CDKN1A (cyclin dependent kinase inhibitor 1A)
- CENPF (centromere protein F)
- CHEK1 (checkpoint kinase 1)
- CHEK2 (checkpoint kinase 2)
- CHFR (checkpoint with forkhead and ring finger domains)
- CHMP4C (charged multivesicular body protein 4C)
- CLSPN (claspin)
- DBF4 (DBF4-CDC7 kinase regulatory subunit)
- DBF4B (DBF4B-CDC7 kinase regulatory subunit)
- DNM2 (dynamin 2)
- DONSON (DNA replication fork stabilization factor DONSON)
- DTL (denticleless E3 ubiquitin protein ligase adapter)
- DYRK3 (dual specificity tyrosine phosphorylation regulated kinase 3)
- ENSA (endosulfine alpha)
- ETAA1 (ETAA1 activator of ATR kinase)
- FBXL15 (F-box and leucine rich repeat protein 15)
- FBXL7 (F-box and leucine rich repeat protein 7)
- FBXO5 (F-box protein 5)
- FHL1 (four and a half LIM domains 1)
- FOXM1 (forkhead box M1)
- FOXN3 (forkhead box N3)
- FZR1 (fizzy and cell division cycle 20 related 1)
- GPR132 (G protein-coupled receptor 132)
- GTPBP4 (GTP binding protein 4)
- HEXIM2 (HEXIM P-TEFb complex subunit 2)
- HUS1 (HUS1 checkpoint clamp component)
- HUS1B (HUS1 checkpoint clamp component B)
- IER3 (immediate early response 3)
- ING4 (inhibitor of growth family member 4)
- INIP (INTS3 and NABP interacting protein)
- INTS3 (integrator complex subunit 3)
- KCNH5 (potassium voltage-gated channel subfamily H member 5)
- KDM8 (lysine demethylase 8 (putative))
- KHDRBS1 (KH RNA binding domain containing, signal transduction associated 1)
- KIF14 (kinesin family member 14)
- LATS1 (large tumor suppressor kinase 1)
- LCMT1 (leucine carboxyl methyltransferase 1)
- MACROH2A1 (macroH2A.1 histone)
- MARK3 (microtubule affinity regulating kinase 3)
- MASTL (microtubule associated serine/threonine kinase like)
- MBTPS1 (membrane bound transcription factor peptidase, site 1)
- MELK (maternal embryonic leucine zipper kinase)
- MIIP (migration and invasion inhibitory protein)
- MIR195 (microRNA 195)
- MIR19B1 (microRNA 19b-1)
- MRE11 (MRE11 double strand break repair nuclease)
- MRNIP (MRN complex interacting protein)
- NABP1 (nucleic acid binding protein 1)
- NABP2 (nucleic acid binding protein 2)
- NAE1 (NEDD8 activating enzyme E1 subunit 1)
- NBN (nibrin)
- NDC80 (NDC80 kinetochore complex component)
- NEK10 (NIMA related kinase 10)
- NEK2 (NIMA related kinase 2)
- NES (nestin)
- NOP53 (NOP53 ribosome biogenesis factor)
- NPM1 (nucleophosmin 1)
- PABIR1 (PP2A Aalpha (PPP2R1A) and B55A (PPP2R2A) interacting phosphatase regulator 1)
- PAXIP1 (PAX interacting protein 1)
- PDIK1L (PDLIM1 interacting kinase 1 like)
- PHOX2B (paired like homeobox 2B)
- PIM1 (Pim-1 proto-oncogene, serine/threonine kinase)
- PINX1 (PIN2 (TERF1) interacting telomerase inhibitor 1)
- PKMYT1 (protein kinase, membrane associated tyrosine/threonine 1)
- PLCB1 (phospholipase C beta 1)
- PLK1 (polo like kinase 1)
- PLK3 (polo like kinase 3)
- PPME1 (protein phosphatase methylesterase 1)
- RAB11A (RAB11A, member RAS oncogene family)
- RAD17 (RAD17 checkpoint clamp loader component)
- RAD21 (RAD21 cohesin complex component)
- RAD50 (RAD50 double strand break repair protein)
- RAD51B (RAD51 paralog B)
- RAD51C (RAD51 paralog C)
- RBBP8 (RB binding protein 8, endonuclease)
- RCC2 (regulator of chromosome condensation 2)
- RFPL1 (ret finger protein like 1)
- RINT1 (RAD50 interactor 1)
- RRM1 (ribonucleotide reductase catalytic subunit M1)
- RRM2B (ribonucleotide reductase regulatory TP53 inducible subunit M2B)
- SMARCD3 (SWI/SNF related BAF chromatin remodeling complex subunit D3)
- STK35 (serine/threonine kinase 35)
- STOX1 (storkhead box 1)
- TAF2 (TATA-box binding protein associated factor 2)
- TAOK1 (TAO kinase 1)
- TAOK2 (TAO kinase 2)
- TAOK3 (TAO kinase 3)
- TICRR (TOPBP1 interacting checkpoint and replication regulator)
- TOPBP1 (DNA topoisomerase II binding protein 1)
- TP53 (tumor protein p53)
- TPD52L1 (TPD52 like 1)
- TRIM39 (tripartite motif containing 39)
- UBE2A (ubiquitin conjugating enzyme E2 A)
- UIMC1 (ubiquitin interaction motif containing 1)
- USH1C (USH1 protein network component harmonin)
- USP17L2 (ubiquitin specific peptidase 17 like family member 2)
- USP22 (ubiquitin specific peptidase 22)
- USP50 (ubiquitin specific peptidase 50)
- VPS4A (vacuolar protein sorting 4 homolog A)
- VPS4B (vacuolar protein sorting 4 homolog B)
- WEE1 (WEE1 G2 checkpoint kinase)
- ZFYVE19 (zinc finger FYVE-type containing 19)
- ZNF830 (zinc finger protein 830)

Exact source: GO:0044839
